# Agyria pachygyria polymicrogyria

Organism: Homo sapiens
Source: Enrichr library Rare Diseases GeneRIF ARCHS4 Predictions
Set type: genes associated with a disease
Resource: https://www.ncbi.nlm.nih.gov/gene/about-generif

Genes (200):
MLLT11, DPF1, RAB3A, SEPTIN3, JPT1, PTPN5, GPM6A, SCN3A, UCHL1, MEX3A, LINGO1, BMERB1, BRSK2, CNIH2, LHX5, SYT11, NGRN, NFASC, STMN4, ELAVL4, VANGL2, TMEM35A, PCDHGB6, MAP6, DRAXIN,
APLP1, RAB6B, TUBB2A, MAPK10, DYNC1I2, TERF2IP, ZFHX4, CLIP3, TAGLN3, MSANTD3-TMEFF1, TCAF1, SAMD14, INA, APBB1, DTX3, TMEM59L, CELF3, CELF4, DPYSL3, SLITRK1, RTN1, LHX2, ATL1, NRXN2, DCC,
RBFOX2, CELF5, SV2A, PKIA, ELAVL3, KIF3C, PAK5, NREP, ENO2, NLGN2, GNG2, DCLK1, TUBB2B, STOX2, ISLR2, CAMKV, CCNI, PAK3, KCNQ2, GAP43, TTC3, ELAVL2, NKAIN1, CADM4, MAGED1,
GPC2, KIF5C, ACTL6B, DPYSL4, DPYSL5, BLCAP, SLC22A17, TUBB3, MAGED4B, ANK2, FZD3, PCSK1N, SEZ6L2, SRGAP3, NACAD, GNAZ, PRR36, DCLK2, NDRG4, MAP1B, SLIT1, MATCAP1, STXBP1, LY6H, FNBP1L,
CRMP1, FAXC, PAFAH1B3, TUBA1A, CTNND2, CNTFR, FAM131B, CDK5R1, MARCKSL1, DDAH2, AGAP1, POU3F3, NYAP1, PFN2, USP11, PCDHB2, NLGN3, PSD2, PPFIA2, STMN3, REEP1, MYT1, CTNNA2, GDI1, RP3-403A15.5,
FEZ1, REEP2, NCAM1, PNMA2, STMN2, SYT1, MPP2, CACNG7, NMNAT2, GDAP1L1, NSG2, PHF21B, NRXN1, MAST1, ARHGAP33, WASF1, FAM171A2, KIF1B, KIF1A, KIF21B, BEX4, MAPT, CLASP2, RTN3, APC2,
SBK1, MAGED4, NSG1, CEP170, ATAT1, NICOL1, PNMA8A, C14orf132, ANKRD13B, BEX1, HSDL1, GSTA4, GNAO1, GNG4, KLC1, NDN, MAP2, PODXL2, ZCCHC12, CHRNA4, DNER, ATP6V1G2, CCDC184, PCBP4, AKAP6,
ZIC1, YWHAQ, DBN1, RIMS3, PRRT2, PGM2L1, ZNF428, ST8SIA2, FXYD6, NOVA1, KIF3A, B4GAT1, BASP1, L1CAM, TTC9B, SCN3B, GNG3, APBA2, ATCAY, UBE2E3, ARNT2, MORN4, PNMA1, KIDINS220, RUFY3
